Disease: Laurence-Moon syndrome
Species: Homo sapiens
Database: Rat Genome Database disease ontology annotations
Description: A syndrome characterized by pituitary dysfunction, childhood onset ataxia, peripheral neuropathy, spastic paraplegia, and chorioretinopathy that has material basis in homozygous or compound heterozygous mutation in the PNPLA6 gene on chromosome 19p13.2.
Identifier: DOID:1930
Synonyms: LNMS
Parent terms: is a autosomal recessive disease; is a hypothalamic disease; is a syndrome; is a Multiple Abnormalities
Evidence codes: EXP inferred from experiment; IAGP association of genotype and phenotype

Genes annotated directly (1):
- PNPLA6 (patatin like domain 6, lysophospholipase): EXP from CTD; IAGP from ClinVar; IAGP from OMIM; 2 more
